Organism: Homo sapiens
Source: miEAA, miRTarBase mature

microRNAs (1):
hsa-miR-335-5p

microRNA set: RNF186
